RNF139 (Homo sapiens): relations recorded in MSigDB transcription factor motif sets

RNF139 has its expression controlled by ESRRA; NF1; PITX2; RFX1; SF1; SP1.